TCF12 (transcription factor 12)
Homo sapiens, ChEA3 tissue library, other lower GI

Content: genes co-expressed with the factor in samples of this tissue

Co-expressed genes (300):
ATXN1, PRKD3, MON2, ZMYM2, KATNAL1, PCNX4, RNF150, SF3B1, WDR35, SPIN1, RSPRY1, CDH12P2, WDR41, OSBPL9, NCBP1, CLOCK, AKAP11, DMTF1, ATF2, ZNF84, FNTA, NUDT13, TMEM106B, ZNF621, CEP95,
TRIM33, ZFP28, TENT2, MAP3K7, ZFYVE9, RASA1, ZNF510, GGNBP1, ZNF248, ADAM22, WDR19, AFF4, RC3H2, MATR3, DPY19L2P1, ATP2C1, TNKS, FAN1, ATR, MARCHF7, LECT2, XPO4, RANBP2, TOP2B, ZNF638,
TASOR, ASB4, ZFYVE16, WDR48, MIB1, NFAT5, MFN1, KANSL1L, DDHD1, RIC8B, DIS3, TECRL, WDR75, SP3, ZNF37BP, FHIP2A, DZIP1, PRKD1, CCDC14, ZNF207, HACE1, CRYZP1, KLHL9, TMED8, CLK4,
PLEKHA8, HECTD1, DDX17, BEND6, ATRX, ZNF709, TEX35, SMAD5, KLHL7, QSER1, ARHGAP21, OXR1, PSME4, COG3, TPP2, PHTF1, ZBTB1, PDS5A, SMAD4, MTCYBP14, SCFD1, ZC3H11A, MICU3, ZNF254, TASOR2,
FAM120C, ZNF75D, NRP1, SMARCAD1, YTHDC2, RAB11FIP1P1, ZSCAN26, PTAR1, ZNF441, MINDY3, NFYA, LATS1, CPSF6, ZNF37A, ZNF736, LRP6, RYK, MED23, ZKSCAN8, ZNF41, TIA1, MAP4K5, RP11-192M23.1, ZPBP2, PTGR3,
PCDHB12, DELEC1, MAPK8, PFN1P2, SPART, TNKS2, UBE3A, DDX5, SPAG9, PIK3C3, PIGN, PAPOLA, PTPN4, ZNF81, ANGEL2, ALG10B, LTN1, BRAF, DZIP3, SMC6, CTTNBP2, ZNF354C, TAS2R14, INPP5F, RABEP1,
SS18, RPRD1A, MKLN1, LONRF1, TPRXL, ZNF146, ATM, SUPT20H, MEX3C, VPS54, IPO11, REV3L, PRDM5, MRTFB, ZMYND11, EPC2, CPN2, DHX36, PABPC4L, USP46, HECTD2, NAALAD2, FKTN, RP11-749H20.3, ICE2,
EPS15, ZNF655, ABI2, CEP120, CEP85L, USP45, TRMT5, SLF2, BTBD1, PPM1L, NUP58, SLC35A5, RBM26, GNPDA2, IDE, ZBTB11, ZNF594, PRMT3, PTPRG, RUFY3, GOPC, ZNF17, RP11-29O13.1, TRAPPC3L, ACSS3,
UBR3, ZFX, MED13, CAPS2, CAMSAP2, PCM1, TRPC1, XPO1, TRIM23, GTF3C4, FAM13B, GYPE, MAP4K3, USP37, PRKAR1A, HAUS6, AL596220.1, EFCAB7, FLRT2, RBM12, TIGD7, QKI, SEPTIN2, MTX3, KATNBL1,
OR11A1, RP1-290F12.3, TUT4, AC002400.1, FRS2, PRTG, PHC3, AC000367.1, CHML, PPIP5K2, TAF2, RNF138, RALGAPB, TTC3, PPM1D, RBAK, SKIC3, TRIT1, RUFY2, POT1, NUP160, ADNP, UBXN2B, PTEN, ZFP62,
ZYG11B, MBTD1, ZNF12, PDE6C, FBXL4, RGR, APLF, COG5, ALG13, TP53BP1, RNF38, BCLAF1, HNRNPR, ZNF286A, MSL2, G3BP1, RP11-522B15.6, TBC1D4, ABCA11P, ZNF25, ANKRD10, SLFN11, WWC2, DPY19L3, NHLRC2,
RLIM, ZNF107, SOS1, DIMT1, ANKRD61, PRICKLE2, ZNF780B, KLHL12, RC3H1, EIF2AK2, FBXO38, TAS2R20, PIAS2, WDR26, KCNV1, PLEKHA5, ZBTB44, OGT, LONRF2, SPIN3, UGGT2, PGBD2, POGLUT1, BPNT2, N4BP2L2
